PMC3489685-1746-6148-8-96-S2.xls-ctr Down 1 5-Gene Symbol
Homo sapiens, Enrichr library Rummagene signatures

Study: PMC3489685
Set type: gene sets mined from supplementary tables of open-access papers
Resource: https://rummagene.com/

Labelled down (87):
ABCA5, ABHD14A, ABLIM1, ACSM3, ACTL7A, ADPRH, AGA, AGRN, AIG1, ALAS2, AMN1, ANKRD26, ARMC12, B4GALT7, CAMK2G, CD5L, CDADC1, CDKN1A, CIRBP, CMTM7, CPNE1, CTSK, DHRS4, DHRS4L1, DHRS4L2,
EBPL, EDEM2, GGT1, GGT2P, GGT3P, GGTLC1, GGTLC2, GGTLC3, GKN1, HBG1, HBG2, HERPUD1, HSPA1L, HTR2B, HYAL3, IGFBP7, IGFLR1, IL13, IMMP2L, JUN, KCTD19, KLHL5, LBX2, LONRF1, LRP1,
LYRM1, MPDZ, MYOZ1, NFKBIA, NTRK1, OGT, PARP14, PCM1, PDE6H, PECAM1, PHF10, PHYH, POR, PSMB9, PTH, R3HDM2, RAB44, RASGRP2, RCAN1, SERPINE2, SLA, SRR, STING1, STOX1, STX16,
STYXL1, TCN2, TEAD4, TM2D2, TMEM108, TMEM260, TNFSF10, TOX, TSHB, TSPAN2, UROS, ZNF23
